Tricetin
Homo sapiens, DSigDB

Evidence: PubChem bioassay activity

Targets (6):
- POLK (DNA polymerase kappa): Potency 0.3981 uM
- CYP3A4 (cytochrome P450 family 3 subfamily A member 4): Potency 19.9526 uM
- MAPT (microtubule associated protein tau): Potency 7.9433 uM
- ALOX15 (arachidonate 15-lipoxygenase): Potency 2.5119 uM
- GALK1 (galactokinase 1): Potency 42.1285 uM
- USP1 (ubiquitin specific peptidase 1): Potency 35.4813 uM
